GO term: regulation of secondary metabolic process
Species: Pseudomonas aeruginosa PAO1
Database: Gene Ontology annotations
Description: Any process that modulates the frequency, rate or extent of secondary metabolism, the chemical reactions and pathways involving compounds that are not necessarily required for growth and maintenance of cells, and are often unique to a taxon.
Identifier: GO:0043455
Synonyms: regulation of secondary metabolism
Parent terms: is a regulation of metabolic process
Regulates: regulates secondary metabolic process
Child terms with annotated genes: regulation of secondary metabolite biosynthetic process (30)
Aspect: biological process
Evidence codes: IMP mutant phenotype

Genes annotated directly (1):
- rsmA (carbon storage regulator): involved in, IMP PMID:11673439

Further genes annotated to more specific terms (30):
- algQ (anti-RNA polymerase sigma 70 factor)
- prtR (HTH-type transcriptional regulator PrtR)
- PA2491 (oxidoreductase)
- rsaL (regulatory protein RsaL)
- ampR (transcriptional regulator AmpR)
- PA1242 (hypothetical protein)
- ptrB (repressor PtrB)
- gacS (sensor/response regulator hybrid protein)
- PA2449 (transcriptional regulator)
- fpvR (protein FpvR)
- PA2667 (hypothetical protein)
- PA2591 (transcriptional regulator)
- ptxR (HTH-type transcriptional regulator PtxR)
- rhlR (transcriptional regulator RhlR)
- prtN (transcriptional regulator PrtN)
- PA3133 (transcriptional regulator)
- PA2523 (two-component response regulator)
- algB (two-component response regulator AlgB)
- PA1303 (signal peptidase)
- PA4870 (hypothetical protein)
- pvdS (extracytoplasmic-function sigma-70 factor)
- PA3271 (two-component sensor)
- rpoS (RNA polymerase sigma factor RpoS)
- qscR (quorum-sensing control repressor)
- mexT (transcriptional regulator MexT)
- fur (ferric uptake regulation protein)
- oxyR (transcriptional regulator)
- ospR (transcriptional regulator)
- mvaT (transcriptional regulator MvaT)
- np20 (transcriptional regulator)
